PAZ domain
Homo sapiens, Harmonizome dataset InterPro Predicted Protein Domain Annotations

Link: https://www.ebi.ac.uk/interpro/entry/IPR003100
Set type: protein domain
Association: protein-protein domain associations by sequence similarity to domain signatures
Measurement: association by computational motif search

Genes (9):
PIWIL3 DICER1 AGO1 PIWIL4 PIWIL1 AGO3 AGO4 PIWIL2 AGO2
